# ONCODG1

Organism: Homo sapiens
Source: Harmonizome dataset DepMap CRISPR Gene Dependency
Set type: cell line
Association: gene-cell line associations by sensitivity of cell line to gene knockdown
Measurement: relative cell proliferation

High-Grade Serous Ovarian Cancer cell line (Cancer Dependency Map)

Genes (318):
TTYH1 DLL3 LENG9 LILRB5 DPRX SELENOV WT1 SUFU PLEKHF1 EID2B DYRK1B ZNF780B LRFN1 EID2 GMFG UBP1 KAT6B NOTCH2 CLC ACP7 CDC42EP5 TJP1 LILRB2 TMC4 LAIR1
ZNF569 ZNF793 ZNF546 PIK3R1 OSCAR AKT2 STXBP2 IFNL3 TSLIG3C PRKCG LGALS14 LGALS4 ASB3 C19orf12 TBC1D20 RGS9BP MIEF2 MMADHC SKIDA1 APLP1 SIPA1L3 IGFBP6 PHIP SBSN TMEM106C
LLGL1 ZNF875 CKAP2L VSTM1 LILRA4 NFIB NCCRP1 F3 CSK ZBTB32 ZNF317 SIRT2 PLEKHG2 SERPINB6 LGALS7B FGL1 DPF1 U2AF1L4 KDM5A PTCRA ARHGAP29 SPRED3 SLC47A2 CCNE1 PAX8
ZW10 PARD3 SOX17 SMCHD1 COL2A1 RAB35 TMC8 CA12 NEDD4 HTT PARD6A PFKM YIF1B WDR88 TFPT ZFP1 ZSWIM6 ENTPD1 PATJ RAB18 SLC35A1 ZNF585B RANBP10 RPGR EPHX3
CSF3R CARD19 ALDH3A1 CHCHD5 MAP4K1 INPP5K CATSPERG CYB5R5 TSSK3 ALKBH5 GARRE1 ZFAT FBXO7 PARD6B PEMT TAF9 IQCC MTF2 AP1B1 PSMD10 FOSL2 UPK1A PBRM1 CCNP HCST
PPP2R5E SQLE ABHD15 NLRP12 CEP89 STARD8 SIX6 SLC25A46 CEP350 CKB LCN15 PQBP1 CDK13 PIK3CD SRL CPLANE2 GGN XPR1 FBXL19 MPHOSPH6 CHRNA4 PHF6 VSTM2B KMT2B TRMU
ZNF177 USF2 FZR1 EVI5L OBI1 NCSTN BSDC1 MYO15A RALGDS NKAPD1 PMP22 SOFU1 PLEKHO2 NDUFAF6 TBC1D10A PSENEN FMNL3 FFAR1 ASPM CFDP1 MARCHF7 KDM4A GID4 C1orf52 ZNF608
IL36A WNT9B TBC1D28 VMO1 COL8A2 NR2E1 TIMM17A PRR14 CD69 EVPLL NANOGNB C19orf25 CLPX CEP43 BRPF1 NOSIP BOLA3 IZUMO4 CTNNA1 VPS13C FAM219B SLC30A9 ACAP2 IGFLR1 LAIR2
CRAT RASGRP4 PURB IFNL1 GPR84 AGO1 GLMN AGK RCVRN ASB16 CHRM4 IBA57 GDPD3 LCMT1 LAMC1 BCL6 ZNF93 TRAPPC13 ARF6 APC BEND3 TAL1 SLC25A28 ZNF76 MOCOS
PPP1R37 LCN8 MBOAT7 SLC47A1 TRAPPC2L TNS2 CIMAP2 WDR87 WTIP COL11A2 SLC44A3 MRPL13 SEPTIN2 OGA ADH6 MEX3B MTERF3 REXO2 LTBP2 F2 ADNP MREG DIP2B TRPV2 SAMD4B
TARM1 RIF1 IER3IP1 FLYWCH1 CCDC51 MAPKAP1 COL16A1 ADAM30 TMEM200B CLOCK RYR1 GLRX2 STAR GIT1 TP53BP2 AMY2A C19orf47 ZNG1A SLC25A37 DRG2 DCTN1 CDH6 PALS1 MIX23 SH3PXD2A
NDUFA3 CAVIN3 POU5F1 CAVIN1 TNRC18 DNAJC19 IGHMBP2 PDE12 SCAF4 CLPP ARID1A VDR ZNF25 SNX22 KIDINS220 ZZZ3 AASDHPPT BCL10 NRN1L RMND1 CEBPB OR1L1 DRC3 EXOC2 LGALS13
LDB1 SLC25A29 SBK1 FAM229A DEFB136 LIN54 NF1 BAIAP2L2 MSRB1 WASL CS MLN CNIH4 STRIP1 RERGL FAM181B RASSF8 RRAGC

Link: https://depmap.org/portal/cell_line/ACH-000013
